# Familial hypothyroidism

Organism: Homo sapiens
Source: Enrichr library Rare Diseases GeneRIF ARCHS4 Predictions
Set type: genes associated with a disease
Resource: https://www.ncbi.nlm.nih.gov/gene/about-generif

Genes (200):
ABTB2, ACADVL, ACSL1, ADM2, AFF1, AFF4, AGPAT3, AKAP13, AKT2, AMPD3, ANXA11, APOL6, ARAP1, ARFGEF2, ARHGAP31, ARHGEF10L, ARHGEF11, ARHGEF2, ATF3, ATP11A, ATP13A3, ATP2A2, B4GALT5, BCL3, C16orf89,
CASP5, CAST, CDC42BPB, CEBPB, CFLAR, CHMP4B, CIC, CLIP1, COL9A3, CREB3L2, CRYBG3, CTD-2182N23.1, DENND5A, DIO1, DLST, DNM2, DOT1L, EHBP1L1, EHD1, EMILIN2, ESRRA, FBRS, FCGBP, FNDC3B, FOSL2,
FOXE1, FURIN, FYCO1, GAA, GAK, GNS, GPD1L, GPX3, GRAMD1A, H6PD, HELZ2, HIPK3, HIRA, HIVEP2, ICAM1, IER3, IGF2R, INPP5J, INPPL1, IRAK2, ITGA9, IYD, KCNJ16, KCNQ1, KDM2A,
KDM6B, KHNYN, KIF13A, KIF1C, KIFC3, LDB3, LILRB2, LPCAT2, LRP10, MACF1, MAPKAPK2, MARK2, MED13, MED25, METRNL, MFN2, MGAT1, MLLT6, MMP15, MVP, MYO18A, MYO9B, MYOM1, NCOR2, NFE2L1,
NFE2L2, NFIC, NFKB1, NFKB2, NINJ1, NOTCH2, NUCB1, NUMA1, OGDH, OGFR, PACSIN2, PAX8, PCNX1, PCNX3, PDE4DIP, PFKFB3, PIM3, PLAUR, PLEKHM2, PLXNB2, POR, PPARD, PPP1R12B, PPP1R12C, PRKACA,
PTGS2, PTPRM, RAP1GAP, RAPGEF1, RBM47, RNF19B, RPTOR, RRBP1, RREB1, RXRA, SBF1, SBNO2, SEC16A, SLC12A4, SLC12A7, SLC25A29, SLC26A4, SLC26A7, SLC41A1, SLC43A2, SLC5A5, SMOC2, SNTA1, SNX1, SOCS3,
SOD2, SPSB1, SRC, SRCAP, SRRM2, ST3GAL1, STAT3, STK40, SUPT6H, SUSD6, SVIL, TAOK2, TBC1D8, TBX3, TEP1, TG, TGOLN2, TICAM1, TJP2, TLN1, TMBIM1, TMEM127, TMEM63B, TMT1A, TNFAIP2,
TNIP1, TNRC18, TNS1, TNS3, TOM1, TOM1L2, TPCN1, TPO, TRAF1, TRAPPC10, TRIM25, TRIP10, TRIP12, TSHR, UBR4, UPF1, VPS13D, WDTC1, ZC3H12A, ZDHHC5, ZFYVE26, ZNF592, ZNF710, ZNFX1, ZSWIM8
